Organism: Rattus norvegicus
Source: Gene Ontology annotations
Aspect: biological process
Evidence codes: IBA biological aspect of ancestor; IDA direct assay; IEA electronic annotation; IMP mutant phenotype; ISO sequence orthology; ISS sequence or structural similarity

Genes annotated directly (3):
- Gars1 (glycyl-tRNA synthetase 1): involved in, ISS; ISO
- Kars1 (lysyl-tRNA synthetase 1): involved in, IMP PMID:19524539; IDA PMID:3988754; IDA PMID:6626505; IBA; 2 more
- Mapk1 (mitogen activated protein kinase 1): involved in, IMP PMID:19524539

GO term: diadenosine tetraphosphate biosynthetic process
The chemical reactions and pathways resulting in the formation of diadenosine tetraphosphate, a derivative of the nucleoside adenosine with four phosphate groups attached.
Identifier: GO:0015966
Synonyms: diadenosine tetraphosphate anabolism; diadenosine tetraphosphate biosynthesis; diadenosine tetraphosphate formation; diadenosine tetraphosphate synthesis
Parent terms: is a diadenosine polyphosphate biosynthetic process
